adenocarcinoma in situ
Homo sapiens, Harmonizome dataset DISEASES Text-mining Gene-Disease Association Evidence Scores

Set type: disease
Association: gene-disease associations from automated text-mining of biomedical literature
Measurement: association by text-mining

Genes (94):
- CDKN2A (cyclin dependent kinase inhibitor 2A)
- NYNRIN (NYN domain and retroviral integrase containing)
- ANAPC4 (anaphase promoting complex subunit 4)
- POLR2G (RNA polymerase II subunit G)
- KRT7 (keratin 7)
- PDYN (prodynorphin)
- MT1B (metallothionein 1B)
- MIB1 (MIB E3 ubiquitin protein ligase 1)
- TMEFF2 (transmembrane protein with EGF like and two follistatin like domains 2)
- TP53 (tumor protein p53)
- MIA3 (MIA SH3 domain ER export factor 3)
- NRAS (NRAS proto-oncogene, GTPase)
- KRAS (KRas proto-oncogene, GTPase)
- NEUROD2 (neuronal differentiation 2)
- HRAS (HRas proto-oncogene, GTPase)
- ASPH (aspartate beta-hydroxylase)
- IGHG1 (immunoglobulin heavy constant gamma 1 (G1m marker))
- HOXA1 (homeobox A1)
- KRT20 (keratin 20)
- PDPN (podoplanin)
- NKD1 (NKD inhibitor of Wnt signaling pathway 1)
- EGFR (epidermal growth factor receptor)
- CA9 (carbonic anhydrase 9)
- MUC5B (mucin 5B, oligomeric mucus/gel-forming)
- MUC6 (mucin 6, oligomeric mucus/gel-forming (gene/pseudogene))
- CDX2 (caudal type homeobox 2)
- IFI44 (interferon induced protein 44)
- EYA4 (EYA transcriptional coactivator and phosphatase 4)
- AMY1C (amylase alpha 1C)
- AMY1B (amylase alpha 1B)
- AMY1A (amylase alpha 1A)
- ANGPTL6 (angiopoietin like 6)
- SFN (stratifin)
- DLEC1 (DLEC1 cilia and flagella associated protein)
- PRMT5 (protein arginine methyltransferase 5)
- CDH13 (cadherin 13)
- MT1A (metallothionein 1A)
- MT1G (metallothionein 1G)
- OPCML (opioid binding protein/cell adhesion molecule like)
- ALK (ALK receptor tyrosine kinase)
- HOXA11 (homeobox A11)
- GP5 (glycoprotein V platelet)
- NTM (neurotrimin)
- MUC4 (mucin 4, cell surface associated)
- SYP (synaptophysin)
- HECA (HECA ribonucleoprotein granule regulator)
- EML4 (EMAP like 4)
- HHIP (hedgehog interacting protein)
- MUC2 (mucin 2, oligomeric mucus/gel-forming)
- GLS (glutaminase)
- PIP (prolactin induced protein)
- POLK (DNA polymerase kappa)
- PAX8 (paired box 8)
- SFRP5 (secreted frizzled related protein 5)
- CDC6 (cell division cycle 6)
- SOX17 (SRY-box transcription factor 17)
- LAMB3 (laminin subunit beta 3)
- PTPRN2 (protein tyrosine phosphatase receptor type N2)
- ERBB2 (erb-b2 receptor tyrosine kinase 2)
- STMN1 (stathmin 1)
- TERF1 (telomeric repeat binding factor 1)
- DHX9 (DExH-box helicase 9)
- SFRP4 (secreted frizzled related protein 4)
- PAX2 (paired box 2)
- GLS2 (glutaminase 2)
- HOXA10 (homeobox A10)
- DKK3 (dickkopf Wnt signaling pathway inhibitor 3)
- MKI67 (marker of proliferation Ki-67)
- NKX2-1 (NK2 homeobox 1)
- WIF1 (Wnt inhibitory factor 1)
- SFRP2 (secreted frizzled related protein 2)
- PHB1 (prohibitin 1)
- CD74 (CD74 molecule)
- FSCN3 (fascin actin-bundling protein 3)
- AXIN2 (axin 2)
- PBX1 (PBX homeobox 1)
- S100P (S100 calcium binding protein P)
- FSCN2 (fascin actin-bundling protein 2, retinal)
- PENK (proenkephalin)
- SGCA (sarcoglycan alpha)
- CD44 (CD44 molecule (IN blood group))
- SFTPD (surfactant protein D)
- RARB (retinoic acid receptor beta)
- WNT5A (Wnt family member 5A)
- TCF3 (transcription factor 3)
- PCNA (proliferating cell nuclear antigen)
- NDUFS7 (NADH:ubiquinone oxidoreductase core subunit S7)
- TWIST1 (twist family bHLH transcription factor 1)
- SFRP1 (secreted frizzled related protein 1)
- FSCN1 (fascin actin-bundling protein 1)
- CDH1 (cadherin 1)
- MUC1 (mucin 1, cell surface associated)
- MSLN (mesothelin)
- SCGB1A1 (secretoglobin family 1A member 1)
